Curated Gene Ontology annotations of one organism
Evidence codes: IDA direct assay; ISS sequence or structural similarity

GTPase activity (molecular function, GO:0003924)
- L (RNA-directed RNA polymerase L): enables, ISS

exo-alpha-sialidase activity (molecular function, GO:0004308)
- HN (Hemagglutinin-neuraminidase): enables, ISS

host cell plasma membrane (cellular component, GO:0020002)
- HN: located in, ISS

virion membrane (cellular component, GO:0055036)
- HN: located in, ISS

negative stranded viral RNA transcription (biological process, GO:0039697)
- L: involved in, IDA PMID:6683907
- P (Phosphoprotein): involved in, IDA PMID:6683907

Organism: Newcastle disease virus strain Beaudette C/45
